# louse-borne relapsing fever

Organism: Homo sapiens
Source: Harmonizome dataset DISEASES Text-mining Gene-Disease Association Evidence Scores
Set type: disease
Association: gene-disease associations from automated text-mining of biomedical literature
Measurement: association by text-mining

A relapsing fever that is characterized by relapsing or recurring episodes of fever, has_material basis_in Borrelia recurrentis, which is transmitted_by body louse (Pediculus humanus). The infection has_symptom tachypnea, has_symptom tachycardia, has_symptom hepatosplenomegaly and has_symptom lymphadenopathy. (Human Disease Ontology, DOID_13035)

Genes (9):
- ARSI (arylsulfatase family member I)
- CFHR1 (complement factor H related 1)
- GAB2 (GRB2 associated binding protein 2)
- CXCL8 (C-X-C motif chemokine ligand 8)
- SERPING1 (serpin family G member 1)
- IL6 (interleukin 6)
- NFKBIA (NFKB inhibitor alpha)
- TNF (tumor necrosis factor)
- PLG (plasminogen)
